GO term: negative regulation of T cell migration
Species: Bos taurus
Database: Gene Ontology annotations
Description: Any process that stops, prevents or reduces the frequency, rate or extent of T cell migration.
Identifier: GO:2000405
Synonyms: negative regulation of T lymphocyte migration; negative regulation of T-cell migration; negative regulation of T-lymphocyte migration
Parent terms: is a negative regulation of lymphocyte migration; is a regulation of T cell migration
Regulates: negatively regulates T cell migration
Child terms with annotated genes: negative regulation of T cell extravasation (1)
Aspect: biological process
Evidence codes: IBA biological aspect of ancestor; IEA electronic annotation; ISS sequence or structural similarity

Genes annotated directly (4):
- APOD (apolipoprotein D): involved in, ISS
- CD69 (CD69 molecule): involved in, IEA
- LRCH1 (leucine rich repeats and calponin homology domain containing 1): involved in, IBA; IEA
- RIPOR2 (RHO family interacting cell polarization regulator 2): involved in, ISS

Further genes annotated to more specific terms (1):
- IL27RA (interleukin 27 receptor subunit alpha)
